Organism: Homo sapiens
Source: DisGeNET, all sources
Class: Disease or Syndrome

Score below 0.1, mostly text-mined (11):
CD14, CXCL8, IL10, MT-CO2, PTGS2, TERT, FEV, CLPTM1L, COPD, TLX1NB, MTCO2P12

Disease: Bronchial Obstruction
UMLS: C0221725
